Elevated prostate specific antigen [PSA]
Homo sapiens, Enrichr library PheWeb 2019

Set type: genes mapped to variants associated with a trait
Resource: http://pheweb.sph.umich.edu/

Genes (39):
FLJ27365 SGF29 ZNF616 SORCS1 SLC28A2 SLC7A11 LINC00632 GUCY1A2 SPATA8 COL23A1 PIK3C2G RP11-147C23.1 BRWD3 ZNF366 HCK HIVEP2 TRPC6 BLTP1 RP11-65D24.2 ME3 TMEM171 TMEM174 RAD52 KLK2 RWDD3
EPHA7 NALF1 MYO1B PPM1H OPA1 KIF3B MCTP2 UQCRFS1 KLK3 CADM2 ANAPC1 FAM9C ANKRD6 EYS
